microRNA set: elongation factor-2 kinase activity (GO:0004686)
Species: Homo sapiens
Database: miEAA, GO Annotations indirect mature

microRNAs (63):
hsa-miR-6883-5p, hsa-miR-16-5p, hsa-miR-5190, hsa-miR-495-3p, hsa-miR-603, hsa-miR-6499-3p, hsa-miR-6086, hsa-miR-6512-3p, hsa-miR-7-1-3p, hsa-miR-3135b, hsa-miR-377-5p, hsa-miR-6720-5p, hsa-miR-6785-5p, hsa-miR-7703, hsa-miR-4252, hsa-miR-508-5p, hsa-miR-4638-5p, hsa-miR-3689a-3p, hsa-miR-6807-5p, hsa-miR-424-3p, hsa-miR-1827, hsa-miR-3612, hsa-miR-490-3p, hsa-miR-455-3p, hsa-miR-6511a-5p,
hsa-miR-5698, hsa-miR-4430, hsa-miR-30b-3p, hsa-miR-4293, hsa-miR-3689c, hsa-miR-122-5p, hsa-miR-1910-3p, hsa-miR-877-3p, hsa-miR-4639-3p, hsa-miR-6741-3p, hsa-miR-6799-5p, hsa-miR-7-2-3p, hsa-miR-4257, hsa-miR-6779-5p, hsa-miR-4728-5p, hsa-miR-4793-3p, hsa-miR-149-3p, hsa-miR-6780a-5p, hsa-miR-766-3p, hsa-miR-4284, hsa-miR-5688, hsa-miR-7106-5p, hsa-miR-3689b-3p, hsa-miR-1307-3p, hsa-miR-3664-5p,
hsa-miR-3192-5p, hsa-miR-142-3p, hsa-miR-504-3p, hsa-miR-2467-3p, hsa-miR-6516-5p, hsa-miR-6794-3p, hsa-miR-3652, hsa-miR-7851-3p, hsa-miR-1304-3p, hsa-miR-143-5p, hsa-miR-9-5p, hsa-miR-1273h-5p, hsa-miR-650
